Gene list: USF1_HepG2_hg19_2 (part 2 of 3)
Species: Homo sapiens
Database: Harmonizome dataset ENCODE Transcription Factor Binding Site Profiles
Set type: transcription factor binding site profile
Association: gene-transcription factor binding site profile associations by binding of transcription factor near transcription start site of gene in cell line
Measurement: transcription factor DNA-binding by ChIP-seq

Genes, continued:
HACE1, HACL2, HADH, HADHA, HADHB, HAGH, HAGHL, HAPSTR1, HAR1B, HAUS6, HBP1, HBQ1, HCCS, HCFC1R1, HCFC2, HCG11, HCG18, HDAC2, HDAC4, HDAC5, HDGF, HDGFL2, HDHD3, HDLBP, HEATR1,
HEATR3, HEATR4, HEATR5A, HECA, HECTD3, HELQ, HELZ, HEMK1, HEMK2, HERC2, HERC2P2, HERC2P3, HERC2P7, HERC3, HERC4, HERC5, HERC6, HERPUD1, HERPUD2, HES1, HES4, HES6, HES7, HEXA, HEXA-AS1,
HEXB, HEXIM1, HEY1, HGC6.3, HGH1, HHAT, HHLA1, HIC2, HIF1A, HIGD1A, HINFP, HINT2, HINT3, HIRA, HIVEP1, HK2, HLA-E, HLF, HMBOX1, HMBS, HMGA2, HMGB2, HMGCL, HMGCS1, HMGN1,
HMGN2, HMGN4, HMGXB3, HMOX1, HMOX2, HNRNPA1, HNRNPA1L2, HNRNPA1P10, HNRNPA3, HNRNPD, HNRNPDL, HNRNPF, HNRNPH2, HNRNPH3, HNRNPL, HNRNPM, HNRNPR, HNRNPU, HNRNPUL1, HOGA1, HOMER1, HOMER3, HOOK2, HOTAIRM1, HOXA1,
HOXA11, HOXA11-AS, HOXA4, HOXA5, HOXA7, HOXB6, HOXB7, HOXC10, HOXC13, HOXC9, HOXD1, HOXD10, HOXD4, HP, HPCAL1, HPD, HPN, HPR, HPS1, HPS3, HPS4, HPS5, HRAS, HRK, HS1BP3,
HS3ST5, HSBP1L1, HSCB, HSD11B1L, HSD11B2, HSD17B1, HSD17B14, HSD17B7, HSD17B7P2, HSD3B7, HSDL1, HSF1, HSF2, HSF2BP, HSF4, HSP90AB1, HSP90B1, HSPA12A, HSPA14, HSPA2, HSPA4, HSPA8, HSPA9, HSPB9, HSPBAP1,
HSPBP1, HSPD1, HSPE1, HSPE1-MOB4, HSPH1, HTR5A, HTRA2, HULC, HUS1, HYAL2, HYAL3, HYI, HYMAI, HYOU1, IAH1, IARS1, IARS2, IBA57, ICA1L, ICAM1, ICAM4, ICAM5, ICE1, ID1, ID2,
IDH1, IDH2, IDH3B, IDI1, IDUA, IER2, IER5, IER5L, IFI30, IFITM1, IFITM2, IFITM3, IFNAR1, IFNLR1, IFRD2, IFT140, IFT20, IFT38, IFT46, IFT56, IFT81, IFTAP, IGDCC3, IGDCC4, IGF1R,
IGF2BP1, IGF2BP3, IGF2R, IGFALS, IGFBP6, IGHMBP2, IGSF11, IGSF9, IKBKB, IKBKG, IKZF3, IKZF5, IL12B, IL17B, IL1R1, IL27, IL32, IL34, IL40, IL4I1, ILDR2, ILF2, ILF3, ILKAP, ILRUN,
IMMP1L, IMP3, IMP4, INCENP, INF2, ING3, ING5, INGX, INHA, INHBE, INKA2, INO80, INO80C, INPP5B, INPP5D, INSR, INTS1, INTS10, INTS12, INTS14, INTS4P1, INTS6, INTS9, INTU, IP6K1,
IP6K3, IPMK, IPO13, IPO4, IPO7, IPPK, IQCF4P, IQCK, IQGAP2, IQSEC3, IQUB, IRAK1, IRAK4, IRF1, IRF2BP2, IRF5, IRF9, IRS1, IRS2, IRS4, ISCA1, ISCA2, ISG20, ISOC1, ISOC2,
IST1, ISX, ITFG2, ITGA6, ITGB1, ITGB3, ITGB3BP, ITGBL1, ITPA, ITPKA, ITPKC, ITPR1, ITPRIPL1, ITSN2, IVNS1ABP, IWS1, IYD, IZUMO4, JADE1, JADE2, JAG2, JAK3, JAKMIP1, JKAMP, JMJD4,
JMJD6, JMY, JOSD1, JOSD2, JPH1, JPH3, JPT1, JPT2, JRK, JUNB, KANK2, KANSL1L, KAT2A, KAT5, KAT6A, KAT7, KATNB1, KBTBD2, KBTBD3, KBTBD4, KBTBD8, KCNE4, KCNG3, KCNH4, KCNJ2,
KCNJ4, KCTD15, KCTD18, KCTD2, KCTD5, KCTD9, KDM2B, KDM3A, KDM4B, KDM4C, KDM5B, KDM6A, KDM6B, KDM8, KEAP1, KGD4, KHDC4, KHDRBS1, KHK, KHNYN, KHSRP, KIAA0040, KIAA0232, KIAA0513, KIAA0586,
KIAA1586, KIAA2013, KICS2, KIDINS220, KIF11, KIF14, KIF16B, KIF25, KIF26B, KIF2A, KIF6, KIFC2, KIFC3, KLC4, KLF10, KLF11, KLF12, KLF13, KLF15, KLF16, KLF3, KLF4, KLF6, KLHDC10, KLHDC2,
KLHDC3, KLHDC4, KLHL11, KLHL12, KLHL15, KLHL21, KLHL22, KLHL24, KLHL26, KLHL28, KLHL30, KLHL32, KLHL38, KLHL9, KLLN, KMO, KMT2A, KMT2E, KNG1, KNL1, KNOP1, KPNA2, KPNA3, KPNA4, KPNB1,
KPTN, KREMEN2, KRI1, KRT13, KRT71, KRTAP10-4, KRTAP10-6, KRTAP10-9, KRTAP17-1, KRTAP4-6, KRTAP4-7, KRTAP5-10, KRTAP5-11, KRTAP5-2, KRTAP5-7, KYAT3, KYNU, L2HGDH, L3HYPDH, LACTB2, LAD1, LAGE3, LAMP1, LAMTOR1, LAMTOR2,
LAMTOR3, LAMTOR4, LAMTOR5, LAP3, LAPTM4A, LAPTM4B, LARGE1, LARP1B, LARP4, LARS2, LASP1, LATS2, LAYN, LBH, LCAT, LCN10, LCORL, LDAH, LDB1, LDHA, LEFTY2, LEMD2, LEMD3, LENG8, LETM1,
LGALS3BP, LGALS8-AS1, LGALS9, LGALS9B, LGALSL, LGI4, LGMN, LIG3, LIMA1, LIMD1, LIME1, LIMK1, LIMS3, LIMS3-LOC440895, LIMS4, LIN28B, LIN37, LIN52, LIN54, LIN7B, LINC00111, LINC00114, LINC00115, LINC00159, LINC00163,
LINC00184, LINC00240, LINC00273, LINC00301, LINC00324, LINC00471, LINC00479, LINC00482, LINC00485, LINC00494, LINC00523, LINC00652, LINC01011, LINC01465, LINC01547, LINC02381, LINC03124, LINGO3, LINS1, LIPC, LIPG, LIPT1, LITAF, LMAN2L, LMBR1,
LMBRD2, LMF1, LMLN, LMNA, LMNB1, LMNTD2, LMTK2, LMTK3, LNPEP, LNPK, LNX2, LOC100093631, LOC100129046, LOC100129518, LOC100129917, LOC100130093, LOC100130417, LOC100132352, LOC100132356, LOC100132741, LOC100133091, LOC100133920, LOC100134368, LOC100134868, LOC100190986,
LOC100240734, LOC100270804, LOC100272216, LOC100272217, LOC100287015, LOC100287036, LOC100288069, LOC100288778, LOC100288846, LOC100289361, LOC100289561, LOC100499484, LOC100505549, LOC100505782, LOC100506023, LOC100506368, LOC100506469, LOC100506585, LOC100506713, LOC100506804, LOC100506844, LOC100506990, LOC100507194, LOC100507373, LOC100507557,
LOC100507634, LOC100630918, LOC100630923, LOC143666, LOC148413, LOC148709, LOC150776, LOC154761, LOC220729, LOC256880, LOC283922, LOC284023, LOC284344, LOC284837, LOC285074, LOC285484, LOC285626, LOC286238, LOC339807, LOC388242, LOC389765, LOC391322, LOC400548, LOC400927, LOC401052,
LOC439994, LOC440434, LOC440600, LOC440700, LOC440910, LOC441242, LOC541473, LOC554206, LOC606724, LOC613037, LOC613038, LOC642236, LOC642361, LOC642846, LOC643339, LOC643406, LOC643441, LOC643770, LOC644172, LOC644961, LOC645166, LOC645434, LOC645513, LOC646743, LOC646762,
LOC646903, LOC652276, LOC653160, LOC653486, LOC653653, LOC653712, LOC654342, LOC728323, LOC728554, LOC728613, LOC728730, LOC728743, LOC728752, LOC729970, LOC731424, LOC90246, LONP1, LONRF1, LONRF3, LPIN2, LPXN, LRCH3, LRFN2, LRFN4, LRG1,
LRIG1, LRIG3, LRP3, LRP4, LRP8, LRPPRC, LRRC10B, LRRC2, LRRC25, LRRC3, LRRC34, LRRC37A3, LRRC3C, LRRC41, LRRC45, LRRC56, LRRC58, LRRC59, LRRC8B, LRRC8D, LRRFIP1, LRSAM1, LRWD1, LSM1, LSM10,
LSM12, LSM14A, LSM14B, LSM5, LSS, LTAP1, LTBP4, LTBR, LTN1, LTV1, LUC7L2, LUC7L3, LUZP1, LY75, LY75-CD302, LY96, LYAR, LYG2, LYNX1, LYPLAL1, LYRM1, LYSET, LYSMD4, LZTFL1, LZTS2,
M6PR, MAB21L3, MAB21L4, MACF1, MACROD1, MACROH2A1, MAD2L1, MAEL, MAF, MAFB, MAFF, MAFG, MAFG-AS1, MAGEB10, MAGI2, MAGI2-AS3, MAL2, MALAT1, MAMSTR, MAN1B1, MAN2B2, MAN2C1, MANBA, MANEA, MANEAL,
MANF, MAP1LC3B, MAP1LC3B2, MAP1S, MAP2K1, MAP2K7, MAP3K11, MAP3K12, MAP3K7CL, MAP3K8, MAP3K9, MAP4K1, MAP4K2, MAP4K3, MAP7D1, MAPK1, MAPK11, MAPK12, MAPK13, MAPK3, MAPK6, MAPRE1, MAPRE2, MARCHF7, MARCHF8,
MARCKS, MARCO, MARF1, MARK2, MARS1, MARS2, MARVELD2, MAST2, MAST3, MAT1A, MAT2A, MATCAP1, MATCAP2, MATR3, MAVS, MAX, MAZ, MBD5, MBD6, MBLAC1, MBLAC2, MBNL1, MBTD1, MBTPS2, MC1R,
MCCC1, MCCC2, MCEE, MCF2L, MCF2L-AS1, MCM10, MCM2, MCM3AP-AS1, MCM4, MCM7, MCM8, MCMBP, MCOLN1, MCPH1, MCRIP1, MCRIP2, MCUR1, MDK, MDM2, MDN1, MEA1, MECR, MED11, MED13, MED13L,
MED20, MED23, MED25, MED26, MED28, MEF2D, MEGF9, MEIG1, MELK, MELTF, MEPCE, MESD, MET, METAP1, METAP1D, METTL1, METTL13, METTL16, METTL17, METTL21A, METTL23, METTL26, METTL2B, METTL8, METTL9,
MEX3A, MEX3D, MFAP1, MFAP2, MFAP3, MFHAS1, MFSD1, MFSD11, MFSD12, MFSD2B, MFSD8, MGA, MGAT1, MGAT2, MGAT4B, MGC15885, MGC72080, MGME1, MIA2, MIA3, MIAT, MIB2, MICAL2, MICOS13, MICU1,
MICU3, MID1IP1, MIDN, MIEF1, MIEF2, MIEN1, MIER2, MIF, MIGA1, MIGA2, MIIP, MIMS1, MIMT1, MINDY2, MINK1, MIOX, MIPEP, MIR10B, MIR1181, MIR1184-1, MIR1184-2, MIR1184-3, MIR1238, MIR1245A, MIR1245B,
MIR1250, MIR1260B, MIR1281, MIR1282, MIR1292, MIR1306, MIR1324, MIR133A2, MIR141, MIR1469, MIR146B, MIR148A, MIR1538, MIR181A2HG, MIR181C, MIR1908, MIR193A, MIR1973, MIR200B, MIR200C, MIR219A2, MIR219B, MIR22HG, MIR2392, MIR29A,
MIR30C1, MIR3143, MIR3153, MIR3175, MIR3176, MIR3178, MIR3179-1, MIR3179-2, MIR3179-3, MIR3180-1, MIR3180-2, MIR3180-3, MIR3180-4, MIR3180-5, MIR3189, MIR3190, MIR3191, MIR3193, MIR3194, MIR3196, MIR320A, MIR345, MIR3618, MIR3648-1, MIR3649,
MIR3650, MIR3651, MIR3652, MIR3675, MIR3678, MIR3687-1, MIR378D2, MIR3912, MIR3917, MIR3928, MIR3935, MIR4262, MIR4267, MIR4274, MIR4287, MIR4309, MIR4317, MIR4426, MIR4429, MIR4449, MIR4461, MIR4467, MIR4470, MIR4471, MIR4485,
MIR4488, MIR4505, MIR4514, MIR4516, MIR4521, MIR4522, MIR4531, MIR4637, MIR4638, MIR4651, MIR4665, MIR4711, MIR4714, MIR4716, MIR4726, MIR4727, MIR4734, MIR4737, MIR4738, MIR4739, MIR4740, MIR4741, MIR4754, MIR4756, MIR4761,
MIR4781, MIR4784, MIR4795, MIR484, MIR493, MIR550A1, MIR550A2, MIR550A3, MIR550B1, MIR550B2, MIR554, MIR561, MIR564, MIR573, MIR595, MIR611, MIR615, MIR629, MIR632, MIR636, MIR658, MIR663A, MIR663B, MIR7-3, MIR7-3HG,
MIR718, MIR762, MIR769, MIR933, MIR941-1, MIR941-2, MIR941-3, MIR941-4, MIRLET7I, MIS18BP1, MITD1, MITF, MIX23, MKI67, MKLN1, MKRN2, MLF1, MLH1, MLH3, MLKL, MLLT1, MLLT10, MLPH, MLST8, MLX,
MLXIP, MLXIPL, MLYCD, MMAA, MMAB, MMACHC, MMP11, MMP15, MMS19, MNT, MNX1, MOAP1, MOB2, MOB3A, MOB4, MOGAT1, MON1A, MON2, MORC2, MORF4L2, MOSPD1, MOSPD2, MPC1, MPG, MPHOSPH10,
MPND, MPO, MPST, MPV17, MPV17L, MRAS, MRE11, MRFAP1L1, MRGPRX3, MRM1, MRM3, MROH1, MRPL1, MRPL14, MRPL15, MRPL17, MRPL18, MRPL2, MRPL20, MRPL21, MRPL23-AS1, MRPL24, MRPL27, MRPL28, MRPL3,
MRPL30, MRPL34, MRPL36, MRPL37, MRPL38, MRPL39, MRPL40, MRPL41, MRPL43, MRPL44, MRPL45, MRPL45P2, MRPL48, MRPL51, MRPL52, MRPL55, MRPL58, MRPS12, MRPS14, MRPS15, MRPS18C, MRPS2, MRPS23, MRPS24, MRPS26,
MRPS28, MRPS30, MRPS7, MRRF, MRTO4, MSANTD4, MSI2, MSL2, MSMO1, MST1, MST1L, MST1P2, MSTO1, MSTO2P, MT1DP, MT2A, MTAP, MTARC1, MTCH1, MTCH2, MTDH, MTERF2, MTERF3, MTERF4, MTF1,
MTFP1, MTG1, MTHFD1, MTHFD1L, MTHFD2, MTHFD2L, MTHFR, MTIF2, MTM1, MTMR10, MTMR12, MTMR14, MTMR3, MTMR4, MTMR8, MTPAP, MTREX, MTRF1L, MTRFR, MTRNR2L1, MTRNR2L10, MTRNR2L2, MTRNR2L3, MTRNR2L4, MTRNR2L6,
MTRNR2L8, MTSS2, MTUS1, MTX3, MUC12, MUC20, MUCL3, MUS81, MUTYH, MVB12A, MVB12B, MVK, MVP, MX2, MXD1, MXD3, MXD4, MXRA8, MYB, MYBBP1A, MYBL1, MYBL2, MYCL, MYD88, MYDGF,
MYH7B, MYL12A, MYL6B, MYMK, MYNN, MYO19, MYO1H, MYO7B, MYO9A, MYOC, MYOM3, MYRIP, MYSM1, MZF1, MZT2A, MZT2B, N4BP1, N4BP2L1, NAA15, NAA20, NAA38, NAA40, NAA50, NAA80, NAALADL1,
NAB2, NABP1, NABP2, NACC1, NACC2, NADK, NADK2, NAF1, NAGK, NAGLU, NAGPA, NAGS, NAIF1, NALF2, NAMPT, NANOS1, NANP, NANS, NAP1L1, NAP1L5, NAPA, NAPG, NARF, NARS2, NAT10,
NATD1, NBEA, NBEAL1, NBEAP1, NBN, NBPF10, NBPF11, NBPF15, NBPF3, NBPF7P, NBPF9, NCAPD2, NCAPG2, NCAPH, NCBP1, NCBP2, NCK1, NCKAP1, NCKIPSD, NCLN, NCOA3, NCOA6, NCOA7, NCR3LG1, NDC1,
NDE1, NDRG1, NDUFA11, NDUFA7, NDUFA9, NDUFAB1, NDUFAF1, NDUFAF4, NDUFAF5, NDUFAF6, NDUFB2, NDUFB6, NDUFB7, NDUFC1, NDUFC2, NDUFC2-KCTD14, NDUFS1, NDUFS3, NDUFS5, NDUFS6, NDUFS7, NDUFV1, NDUFV3, NEAT1, NECAP2,
NECTIN2, NEDD4L, NEK10, NEK2, NELFA, NELFB, NEMF, NEMP1, NEMP2, NEU1, NEU4, NEURL1, NEURL2, NEURL4, NF2, NFAT5, NFATC1, NFATC3, NFATC4, NFE2L2, NFIA, NFIL3, NFKBIB, NFKBID, NFKBIE,
NFRKB, NFS1, NFX1, NFXL1, NFYB, NFYC, NGEF, NHEG1, NHERF2, NHLRC1, NHLRC2, NHLRC3, NHSL1, NID1, NIFK, NINL, NIP7, NIPAL2, NIPAL3, NIPSNAP1, NIPSNAP2, NISCH, NIT1, NKAIN1, NKAP,
NKAPP1, NKIRAS2, NKX3-1, NLE1, NLN, NLRP10, NLRP6, NME1, NME1-NME2, NME2, NME4, NMNAT3, NMRAL1, NMT1, NMT2, NMUR1, NNAT, NNT, NOC3L, NOC4L, NOCT, NOD2, NOL10, NOL12, NOL6,
NOL7, NOL8, NOM1, NOMO1, NOMO2, NOMO3, NOP10, NOP14, NOP14-AS1, NOP56, NOP58, NOSIP, NOTCH1, NOTCH2, NOTCH2NLA, NOTUM, NOXA1, NPAS2, NPAT, NPC1, NPC2, NPIPB3, NPL, NPLOC4, NPM1,
NPM2, NPM3, NPRL3, NPTN, NPTX1, NPY1R, NQO2, NR0B2, NR1D1, NR1D2, NR1I3, NR3C2, NR4A3, NR5A1, NR5A2, NR6A1, NRAS, NRBF2, NRDC, NRG2, NRIP3, NRN1L, NRROS, NSD1, NSD3,
NSF, NSFL1C, NSL1, NSMCE2, NSMF, NSUN2, NSUN5P1, NSUN5P2, NT5C, NT5DC2, NT5DC3, NTAQ1, NTHL1, NTMT1, NTRK1, NTSR2, NUAK2, NUCLEOLIN, NUDCD3, NUDT14, NUDT16L1, NUDT18, NUDT4, NUDT4B, NUDT9,
NUF2, NUGGC, NUMB, NUP133, NUP153, NUP188, NUP205, NUP210, NUP35, NUP50, NUP62, NUP88, NUP98, NUS1, NUTF2, NXPE3, NXT1, NXT2, NYAP1, OAT, OAZ1, OBI1, OBP2A, OBSL1, OCEL1,
OCIAD2, ODAD1, ODAD3, ODC1, ODF2, ODR4, OGDH, OGDHL, OGFOD2, OGFR, OGG1, OGT, OIP5-AS1, OLA1, OLFM2, OLFML2A, OLMALINC, OMA1, OPA1, OPA3, OPRD1, OPTN, OR13J1, OR1A1, OR1D2,
OR2A14, OR4C46, OR4F13P, OR4F16, OR4F21, OR4F29, OR4F3, OR4S1, ORAI1, ORAI2, ORAI3, ORC4, ORC5, ORC6, ORM1, ORM2, OSBP, OSBPL1A, OSBPL2, OSBPL8, OSER1, OSGEP, OSGEPL1, OSGIN1, OSGIN2,
OSM, OSTM1, OTOAP1, OTUB2, OTUD1, OTUD3, OTUD7B, OTULIN, OXA1L, OXLD1, OXSR1, P2RY8, P3H3, PA2G4, PAAF1, PABIR1, PABPC1, PABPC4, PABPN1, PACC1, PACRGL, PACSIN2, PADI6, PAFAH1B3, PAFAH2,
PAGE4, PAGR1, PAH, PAICS, PAIP2, PAK1IP1, PALB2, PALM3, PAN3, PAN3-AS1, PANK1, PANK2, PANK3, PANK4, PANX1, PANX2, PAPOLA, PAQR5, PARD6B, PARG, PARP16, PARP2, PARP3, PARVA, PASD1,
PASK, PATL1, PATZ1, PAWR, PAXIP1, PBLD, PBRM1, PBXIP1, PC, PCBP1, PCBP1-AS1, PCCB, PCDH12, PCDHA9, PCED1A, PCF11, PCGF1, PCGF2, PCID2, PCIF1, PCK2, PCLO, PCM1, PCMT1, PCOLCE2,
PCOTH, PCYOX1L, PCYT1A, PCYT2, PDCD2L, PDCD4, PDCD6, PDCD6IP, PDE12, PDE6G, PDE7B, PDE8A, PDGFB, PDHB, PDHX, PDIA3, PDIA4, PDIA5, PDIK1L, PDK1, PDK2, PDK3, PDLIM2, PDP1, PDP2,
PDPR, PDS5A, PDSS1, PDX1, PDXDC1, PDXDC2P-NPIPB14P, PDXP, PDZD8, PDZK1, PDZK1IP1, PEBP1, PECR, PEDS1, PEDS1-UBE2V1, PEG3, PELI3, PELP1, PEMT, PEPD, PER1, PER2, PER3, PES1, PET117, PEX10,
PEX11B, PEX13, PEX14, PEX3, PEX7, PFDN2, PFKFB2, PFKFB4, PFKL, PFN1, PFN1P2, PFN2, PGAP1, PGAP2, PGAP6, PGBD1, PGBD4, PGCKA1, PGD, PGF, PGM2, PGP, PGPEP1, PGRMC2, PHC3,
PHETA1, PHF1, PHF10, PHF20, PHF20L1, PHF23, PHF5A, PHF7, PHKG2, PHLPP1, PHPT1, PHTF2, PHYH, PI4K2B, PI4KA, PI4KAP1, PI4KAP2, PIAS2, PIAS4, PICALM, PICSAR, PIERCE1, PIF1, PIGP, PIGR,
PIGW, PIGY, PIH1D1, PIK3IP1, PIK3R1, PIK3R4, PIKFYVE, PILRA, PILRB, PIM2, PIM3, PINK1, PINX1, PIP4K2B, PIP4K2C, PIP4P1, PIP4P2, PIP5K1A, PISD, PITPNA, PITPNC1, PITX3, PKD1, PKD1P1, PKMYT1,
PKN1, PKN2, PKN3, PKNOX1, PKP4, PLA2G10, PLA2G12A, PLA2G2A, PLA2G4C, PLA2G6, PLAAT2, PLAGL1, PLAGL2, PLAT, PLBD2, PLCG1, PLCG2, PLCXD1, PLD3, PLD6, PLEKHA8P1, PLEKHB2, PLEKHF2, PLEKHG2, PLEKHG3,
PLEKHG4, PLEKHG6, PLEKHH3, PLEKHM1P1, PLEKHM2, PLEKHM3, PLGLA, PLGRKT, PLIN2, PLIN3, PLIN4, PLIN5, PLK1, PLK3, PLK5, PLS1, PLS3, PLTP, PLXDC1, PLXNB1, PLXNB3, PMM2, PMPCA, PMS2, PMS2P1,
PMS2P2, PMS2P4, PMS2P5, PMVK, PNISR, PNKD, PNKP, PNMA1, PNMA8A, PNN, PNO1, PNPLA2, PNPLA3, PNPLA6, PNPLA7, PNPO, PNPT1, PNRC2, POC1A, PODNL1, PODXL, POFUT1, POFUT4, POGK, POGLUT1,
POGLUT2, POLA2, POLD1, POLD2, POLDIP2, POLE3, POLE4, POLG, POLG2, POLH, POLI, POLR1B, POLR1C, POLR1D, POLR1E, POLR1G, POLR2E, POLR2G, POLR2H, POLR2I, POLR2J, POLR2J2, POLR2J3, POLR2J4, POLR2L,
POLR3A, POLR3C, POLR3D, POLR3E, POLR3G, POLR3H, POM121, POM121C, POM121L1P, POM121L4P, POM121L9P, POMK, POMZP3, PON3, POP1, POP7, POR, POTEF, POU3F1, PP12613, PPA1, PPAN, PPAN-P2RY11, PPARG, PPARGC1A,
PPARGC1B, PPAT, PPCS, PPFIA1, PPFIA3, PPFIBP2, PPHLN1, PPIA, PPIAL4A, PPIAL4C, PPIAL4D, PPIAL4E, PPIAL4F, PPIAL4G, PPIB, PPID, PPIF, PPIG, PPIH, PPIL4, PPIP5K1, PPM1E, PPM1H, PPM1N, PPOX,
PPP1CB, PPP1R12B, PPP1R12C, PPP1R13B, PPP1R13L, PPP1R14D, PPP1R26, PPP1R27, PPP1R35, PPP1R37, PPP1R3B, PPP1R3C, PPP1R3D, PPP1R3E, PPP1R3F, PPP1R7, PPP1R9B, PPP2R3C, PPP2R5A, PPP3CA, PPP3CA-DT, PPP3CC, PPP3R1, PPP4R1L, PPP6R1,
PPRC1, PPT1, PQBP1, PRAP1, PRCD, PRDM15, PRDM4, PRDX3, PRDX4, PRDX5, PRDX6, PRELID1, PREP, PRICKLE3, PRICKLE4, PRKAR1A, PRKAR1B, PRKAR2B, PRKCA, PRKCE, PRKCSH, PRKCZ, PRKDC, PRKG1, PRLH,
PRMT1, PRMT2IP, PRMT3, PRMT5, PRMT7, PRMT9, PRNP, PROC, PRODH, PRODH2, PRORP, PROSER1, PRPF19, PRPF3, PRPF39, PRPF6, PRPS1, PRPSAP2, PRR13, PRR15, PRR19, PRR20A, PRR20B, PRR20C, PRR20D,
PRR20E, PRR35, PRR5-ARHGAP8, PRR7, PRRC2C, PRRG2, PRSS12, PRSS21, PRSS40A, PRSS42P, PRSS8, PRTG, PRTN3, PRXL2A, PRXL2C, PSAP, PSCA, PSD, PSG10P, PSG11, PSG2, PSG3, PSG4, PSG5, PSG6,
PSG7, PSG8, PSG9, PSMA4, PSMA5, PSMB10, PSMB3, PSMC2, PSMC3, PSMC4, PSMD11, PSMD14, PSMD4, PSMD6, PSMD9, PSME1, PSME3, PSME3IP1, PSMG1, PTBP1, PTBP2, PTCD1, PTCH1, PTDSS1, PTDSS2,
PTEN, PTGDS, PTGES2, PTGR2, PTGR3, PTMA, PTP4A1, PTP4A2, PTPDC1, PTPN1, PTPN14, PTPN18, PTPN23, PTPRF, PTPRH, PTPRS, PTTG1IP, PUF60, PUM3, PURA, PURB, PUS1, PUS10, PUS7, PUS7L,
PUSL1, PVRIG, PWP1, PWP2, PWWP2A, PWWP2B, PXDC1, PXK, PXN, PYCR2, PYCR3, PYY, QKI, QPCTL, QPRT, QSOX1, QSOX2, QTGAL, QTRT1, QTRT2, R3HCC1L, R3HDM1, RAB11A, RAB11FIP1, RAB11FIP2,
RAB11FIP4, RAB11FIP5, RAB17, RAB1A, RAB21, RAB22A, RAB24, RAB26, RAB29, RAB2A, RAB2B, RAB31, RAB32, RAB33B, RAB35, RAB37, RAB39A, RAB3A, RAB3GAP2, RAB3IL1, RAB40C, RAB42, RAB4A, RAB4B, RAB4B-EGLN2
